Organism: Homo sapiens
Source: Enrichr library Rare Diseases AutoRIF Gene Lists
Set type: genes associated with a disease
Resource: https://amp.pharm.mssm.edu/geneshot/

Genes (17):
- KCNJ1 (potassium inwardly rectifying channel subfamily J member 1)
- CRP (C-reactive protein)
- POLE (DNA polymerase epsilon, catalytic subunit)
- TPO (thyroid peroxidase)
- MAGED2 (MAGE family member D2)
- PTGS2 (prostaglandin-endoperoxide synthase 2)
- KIT (KIT proto-oncogene, receptor tyrosine kinase)
- AGA (aspartylglucosaminidase)
- TRH (thyrotropin releasing hormone)
- NOS3 (nitric oxide synthase 3)
- PTHLH (parathyroid hormone like hormone)
- TG (thyroglobulin)
- PTH (parathyroid hormone)
- F2 (coagulation factor II, thrombin)
- CLC (Charcot-Leyden crystal galectin)
- MIP (major intrinsic protein of lens fiber)
- TNF (tumor necrosis factor)

Set: Fetal indomethacin syndrome
